anterior axial hypoblast
Danio rerio, FishEnrichr library Phenotype GeneRIF Predicted zscore

Set type: genes predicted for the term from their co-expression with genes already linked to it

Genes (124):
akap12b alcamb apela arf1 arf5 asb11 aurka bmp2b bmp7a bms1 brd2a ccnd1 cdc25b cdc6 cdt1 cdx4 cers2b cfdp1 chd7 chrd crabp2b ctcf cxcr4a cyp26a1 ddx27
ddx39ab dhx16 dkc1 dld dpy30 dtl dvl2 efnb2b elavl1a esco2 etv4 etv5b eve1 ezh2 fbl fgf3 fgf8a fgfr1a foxa3 foxi1 fzd7a fzd7b gar1 gata6 gbx1
gpc4 gsc gspt1l has2 hcfc1a hdac1 her1 her5 her7 hes3 hes6 hspb1 id1 irx7 kri1 lft1 lft2 mapk14a metap2b msgn1 mych ncaph nipblb nog1 nom1
nop10 noto nucleolin nusap1 nxt2 panx1a pes1 pnn pou5f3 prim1 psenen rac1a racgap1 rad21a rarab rbmx ror2 ruvbl1 ruvbl2 ryk sae1 sall4 selenoh sfrp1a slc43a1a
smad5 smarca4a smo snai1a snu13b snw1 sox11b sox3 sox32 sp1 ssrp1a stm tbx16 tbxta tdgf1 tp53 ttk vangl2 vgll4l vox vrtn wnt11 wnt5b ybx1
